Telangiectasia of extensor surfaces
Homo sapiens, Human Phenotype Ontology gene annotations

Identifier: HP:0007621
Parent terms: is a Telangiectasia of the skin

Genes with this phenotype in their diseases (1):
- SOX18 (SRY-box transcription factor 18): hypotrichosis-lymphedema-telangiectasia-renal defect syndrome (OMIM:137940)
